Disease: Congenital central hypothyroidism
Species: Homo sapiens
Database: DisGeNET, all sources
UMLS: C4302200
Class: Disease or Syndrome

Score 0.3 or more (1):
- IRS4 (insulin receptor substrate 4)

Score below 0.1, mostly text-mined (7):
- IGSF1 (immunoglobulin superfamily member 1)
- TSHB (thyroid stimulating hormone subunit beta)
- PRL (prolactin)
- BRD2 (bromodomain containing 2)
- SERPINA7 (serpin family A member 7)
- TRH (thyrotropin releasing hormone)
- TRHR (thyrotropin releasing hormone receptor)
